# CASC9

Organism: Homo sapiens
Source: miEAA, NPInter mature

microRNAs (14):
- hsa-miR-1298-5p
- hsa-miR-130a-3p
- hsa-miR-23a-3p
- hsa-miR-23b-3p
- hsa-miR-23c
- hsa-miR-299-3p
- hsa-miR-31-5p
- hsa-miR-370-3p
- hsa-miR-376a-3p
- hsa-miR-376b-3p
- hsa-miR-519d-3p
- hsa-miR-7-2-3p
- hsa-miR-877-3p
- hsa-miR-892c-3p
